# extrinsic component of synaptic vesicle membrane

Organism: Sus scrofa
Source: Gene Ontology annotations
Aspect: cellular component
Evidence codes: IBA biological aspect of ancestor; IEA electronic annotation

The component of the synaptic vesicle membrane consisting of gene products and protein complexes that are loosely bound to one of its surfaces, but not integrated into the hydrophobic region.

Genes annotated directly (4):
- ATM (ATM serine/threonine kinase): is active in, IEA
- BTBD8 (BTB domain containing 8): is active in, IEA
- DOC2A (double C2 domain alpha): is active in, IBA
- RPH3A (rabphilin 3A): is active in, IBA

Identifier: GO:0098850
Parent terms: is a extrinsic component of organelle membrane; part of synaptic vesicle membrane
